ubiquitin-modified protein reader activity
Canis lupus familiaris, Gene Ontology annotations

A molecular adaptor recognizes and binds a target protein containing a ubiquitination modification and brings the target protein into contact with another protein to allow those proteins to function in a coordinated way.

Identifier: GO:0140036
Synonyms: ubiquitin-dependent protein binding
Parent terms: is a ubiquitin-like protein reader activity
Child terms with annotated genes: ubiquitin-modified histone reader activity (6)
Aspect: molecular function
Evidence codes: IBA biological aspect of ancestor; IEA electronic annotation

Genes annotated directly (3):
- ANKRD13B (ankyrin repeat domain 13B): enables, IBA; IEA
- ANKRD13A (ankyrin repeat domain 13A): enables, IBA; IEA
- PLAA (phospholipase A2 activating protein): enables, IBA

Genes annotated directly: enables, IEA (7):
HGS, VCP, PEX6, ANKRD13D, RIOK3, PEX1, FAAP20

Further genes annotated to more specific terms (6):
- RNF169 (ring finger protein 169)
- TP53BP1 (tumor protein p53 binding protein 1)
- DNAJC2 (DnaJ heat shock protein family (Hsp40) member C2)
- JARID2 (jumonji and AT-rich interaction domain containing 2)
- USP15 (ubiquitin specific peptidase 15)
- UIMC1 (ubiquitin interaction motif containing 1)
